# LINDANE

Organism: Homo sapiens
Source: Probes & Drugs

Targets (18):
- AR (androgen receptor): biochemical pActivity 4.39
- ESR1 (estrogen receptor 1): antagonist
- GABRA1 (gamma-aminobutyric acid type A receptor subunit alpha1): biochemical pActivity 7.92
- GABRA6 (gamma-aminobutyric acid type A receptor subunit alpha6): biochemical pActivity 8.31
- GABRB1 (gamma-aminobutyric acid type A receptor subunit beta1): biochemical pActivity 6.95
- GABRB3 (gamma-aminobutyric acid type A receptor subunit beta3): biochemical pActivity 7.92
- GABRG2 (gamma-aminobutyric acid type A receptor subunit gamma2): biochemical pActivity 7.68
- GABRR1 (gamma-aminobutyric acid type A receptor subunit rho1): antagonist; biochemical pActivity 7.04
- GLRA1 (glycine receptor alpha 1): antagonist
- GLRA2 (glycine receptor alpha 2): antagonist
- GLRA3 (glycine receptor alpha 3): antagonist
- GLRB (glycine receptor beta): antagonist
- LEO1 (LEO1 component of Paf1/RNA polymerase II complex): biochemical pActivity 7.96
- NR1I2 (nuclear receptor subfamily 1 group I member 2): activator
- PGR (progesterone receptor): antagonist
- RDL1: negative allosteric modulator; drug target
- RDL2: negative allosteric modulator; drug target
- RDL3: negative allosteric modulator; drug target
